Organism: Homo sapiens
Source: Enrichr library Elsevier Pathway Collection
Set type: genes taking part in a curated pathway
Resource: http://www.transgene.ru/disease-pathways/

Genes (29):
CDC6 TFDP3 NPM1 CUL1 CCNA2 CDKN1B CCP110 CDC7 TFDP1 CDKN1C CDK2 BTRC CDC25A NPAT SKP2 CDT1 CCNF CCNA1 CDKN1A SKP1 TFDP2 H2AX CCNB1 CDC45 RB1
CKS1B KAT5 FZR1 RBX1

Gene list: S/G2 Phase Transition
